Organism: Homo sapiens
Source: MSigDB 2026.2.Hs, GO biological process

Members (98):
- ABHD5 (abhydrolase domain containing 5, lysophosphatidic acid acyltransferase)
- ACSL1 (acyl-CoA synthetase long chain family member 1)
- AGMO (alkylglycerol monooxygenase)
- AGPAT2 (1-acylglycerol-3-phosphate O-acyltransferase 2)
- APOA2 (apolipoprotein A2)
- APOA4 (apolipoprotein A4)
- APOA5 (apolipoprotein A5)
- APOB (apolipoprotein B)
- APOBR (apolipoprotein B receptor)
- APOC1 (apolipoprotein C1)
- APOC2 (apolipoprotein C2)
- APOC3 (apolipoprotein C3)
- APOE (apolipoprotein E)
- APOH (apolipoprotein H)
- C3 (complement C3)
- CAV1 (caveolin 1)
- CAV3 (caveolin 3)
- CETP (cholesteryl ester transfer protein)
- CIDEB (cell death inducing DFFA like effector b)
- CIDEC (cell death inducing DFFA like effector c)
- CNEP1R1 (CTD nuclear envelope phosphatase 1 regulatory subunit 1)
- CPS1 (carbamoyl-phosphate synthase 1)
- CPT1A (carnitine palmitoyltransferase 1A)
- CTDNEP1 (CTD nuclear envelope phosphatase 1)
- DAGLB (diacylglycerol lipase beta)
- DGAT1 (diacylglycerol O-acyltransferase 1)
- DGAT2 (diacylglycerol O-acyltransferase 2)
- FABP1 (fatty acid binding protein 1)
- FABP12 (fatty acid binding protein 12)
- FABP2 (fatty acid binding protein 2)
- FABP3 (fatty acid binding protein 3)
- FABP4 (fatty acid binding protein 4)
- FABP5 (fatty acid binding protein 5)
- FABP6 (fatty acid binding protein 6)
- FABP7 (fatty acid binding protein 7)
- FABP9 (fatty acid binding protein 9)
- FBXW7 (F-box and WD repeat domain containing 7)
- FITM2 (fat storage inducing transmembrane protein 2)
- GK (glycerol kinase)
- GK2 (glycerol kinase 2)
- GK5 (glycerol kinase 5)
- GNB3 (G protein subunit beta 3)
- GPAM (glycerol-3-phosphate acyltransferase, mitochondrial)
- GPAT2 (glycerol-3-phosphate acyltransferase 2, mitochondrial)
- GPAT3 (glycerol-3-phosphate acyltransferase 3)
- GPAT4 (glycerol-3-phosphate acyltransferase 4)
- GPIHBP1 (glycosylphosphatidylinositol anchored high density lipoprotein binding protein 1)
- GPLD1 (glycosylphosphatidylinositol specific phospholipase D1)
- KAT5 (lysine acetyltransferase 5)
- LDLR (low density lipoprotein receptor)
- LIPC (lipase C, hepatic type)
- LIPE (lipase E, hormone sensitive type)
- LIPF (lipase F, gastric type)
- LIPG (lipase G, endothelial type)
- LMF1 (lipase maturation factor 1)
- LPGAT1 (lysophosphatidylglycerol acyltransferase 1)
- LPIN1 (lipin 1)
- LPIN2 (lipin 2)
- LPIN3 (lipin 3)
- LPL (lipoprotein lipase)
- MBOAT7 (membrane bound acylglycerophosphatidylinositol O-acyltransferase MBOAT7)
- MFSD2A (MFSD2 lysolipid transporter A, lysophospholipid)
- MGLL (monoglyceride lipase)
- MIR192 (microRNA 192)
- MIR29B1 (microRNA 29b-1)
- MIR30C1 (microRNA 30c-1)
- MIR548P (microRNA 548p)
- MOGAT1 (monoacylglycerol O-acyltransferase 1)
- MOGAT2 (monoacylglycerol O-acyltransferase 2)
- MOGAT3 (monoacylglycerol O-acyltransferase 3)
- NR1H2 (nuclear receptor subfamily 1 group H member 2)
- NR1H3 (nuclear receptor subfamily 1 group H member 3)
- PAK4 (p21 (RAC1) activated kinase 4)
- PANK2 (pantothenate kinase 2)
- PLAAT3 (phospholipase A and acyltransferase 3)
- PLB1 (phospholipase B1)
- PLIN1 (perilipin 1)
- PLIN5 (perilipin 5)
- PNLIP (pancreatic lipase)
- PNLIPRP1 (pancreatic lipase related protein 1)
- PNLIPRP2 (pancreatic lipase related protein 2 (gene/pseudogene))
- PNLIPRP3 (pancreatic lipase related protein 3)
- PNPLA1 (patatin like domain 1, omega-hydroxyceramide transacylase)
- PNPLA2 (patatin like domain 2, triacylglycerol lipase)
- PNPLA3 (patatin like domain 3, 1-acylglycerol-3-phosphate O-acyltransferase)
- PNPLA4 (patatin like domain 4, phospholipase and triacylglycerol lipase)
- PNPLA5 (patatin like domain 5, triacylglycerol lipase)
- PRKACA (protein kinase cAMP-activated catalytic subunit alpha)
- SCARB1 (scavenger receptor class B member 1)
- SEL1L (SEL1L adaptor subunit of SYVN1 ubiquitin ligase)
- SIK1 (salt inducible kinase 1)
- SIRT1 (sirtuin 1)
- SLC27A1 (solute carrier family 27 member 1)
- SORL1 (sortilin related receptor 1)
- SREBF1 (sterol regulatory element binding transcription factor 1)
- THRSP (thyroid hormone responsive)
- TMEM68 (transmembrane protein 68)
- TMX1 (thioredoxin related transmembrane protein 1)

Set: GOBP_TRIGLYCERIDE_METABOLIC_PROCESS
triglyceride metabolic process
Exact source: GO:0006641
